Organism: Xenopus tropicalis
Source: Gene Ontology annotations
Aspect: cellular component
Evidence codes: IBA biological aspect of ancestor

Genes annotated directly: is active in, IBA (21):
myh13, LOC100495968, LOC100495212, myh8, myo18b, myh11, myh7, LOC100495802, LOC100495065, myh9, myh4, myh2, myh3, LOC100495638, LOC100485637, myh7b, LOC100493774, myh15, LOC101730386, LOC100493121, LOC100495690

GO term: myosin filament
A supramolecular fiber containing myosin heavy chains, plus associated light chains and other proteins, in which the myosin heavy chains are arranged into a filament.
Identifier: GO:0032982
Parent terms: is a supramolecular fiber
